P-type potassium:proton transporter activity
Mus musculus, Gene Ontology annotations

Enables the transfer of a solute or solutes from one side of a membrane to the other according to the reaction: ATP + H2O + H+(in) + K+(out) = ADP + phosphate + H+(out) + K+(in).

Identifier: GO:0008900
Synonyms: hydrogen/potassium-exchanging ATPase activity; hydrogen:potassium exchanging ATPase activity; hydrogen:potassium-exchanging ATPase activity
Parent terms: is a P-type proton-exporting transporter activity; is a P-type potassium transmembrane transporter activity
Aspect: molecular function
Evidence codes: IBA biological aspect of ancestor; IDA direct assay; IEA electronic annotation; ISO sequence orthology; ISS sequence or structural similarity

Genes annotated directly (3):
- Atp12a (ATPase, H+/K+ transporting, nongastric, alpha polypeptide): contributes to, ISO | enables, IEA; ISS; ISO
- Atp4a (ATPase, H+/K+ exchanging, gastric, alpha polypeptide): enables, IDA PMID:7762614; IEA; IBA; ISO
- Atp4b (ATPase, H+/K+ exchanging, beta polypeptide): enables, ISO PMID:7762614
